GO term: cellular response to interleukin-6
Species: Danio rerio
Database: Gene Ontology annotations
Description: Any process that results in a change in state or activity of a cell (in terms of movement, secretion, enzyme production, gene expression, etc.) as a result of an interleukin-6 stimulus.
Identifier: GO:0071354
Synonyms: cellular response to IL-6
Parent terms: is a response to interleukin-6; is a cellular response to cytokine stimulus
Aspect: biological process
Evidence codes: IEA electronic annotation

Genes annotated directly (2):
- sbno2a (strawberry notch homolog 2a): involved in, IEA
- sbno2b (strawberry notch homolog 2b): involved in, IEA
